GO term: endosome
Species: Candida tropicalis MYA-3404
Database: Gene Ontology annotations
Description: A vacuole to which materials ingested by endocytosis are delivered.
Identifier: GO:0005768
Parent terms: is a cytoplasmic vesicle; part of endomembrane system
Child terms with annotated genes: late endosome (3); endosome membrane (1); ESCRT complex (1)
Aspect: cellular component
Evidence codes: IEA electronic annotation

Genes annotated directly (2):
- DAP1 (Dap1p): located in, IEA
- STV1 (Stv1p): located in, IEA

Further genes annotated to more specific terms (4):
SNF7, VPS21, YPT52, YPT53
